Organism: Homo sapiens
Source: Harmonizome dataset CORUM Protein Complexes
Set type: protein complex
Association: protein-protein complex associations from curated complexes
Measurement: association by literature curation

Genes (8):
BLM, BRCA1, MLH1, MSH2, MSH6, RFC1, RFC2, RFC4

Gene set: BASC (Ab 80) complex (BRCA1-associated genome surveillance complex)
Link: http://mips.helmholtz-muenchen.de/genre/proj/corum/complexdetails.html?id=434
